# HP_TROPHOBLASTIC_TUMOR

Organism: Homo sapiens
Source: MSigDB 2026.2.Hs, Human Phenotype Ontology

Trophoblastic tumor. A gestational or non-gestational neoplasm composed of neoplastic trophoblastic cells [NCIT:C3422]. [NCIT:C3422]

Members (8):
BCL10 CDKN2A CHEK2 FGFR3 KIT MDM2 STK11 TP53

Exact source: HP:0031502
